Organism: Homo sapiens
Source: Enrichr library GeDiPNet 2023
Set type: genes associated with a disease
Resource: http://gedipnet.bicnirrh.res.in/

Genes (99):
ALK, APC, BEGAIN, BRAF, BRCA2, CCDC6, DICER1, DIO3, DIO3OS, DIRC3, DYNC1H1, EIF1AX, ERC1, ETV6, FOXE1, GAS8-AS1, GOLGA5, HABP2, HRAS, JAG1, KRAS, LIG4, LINC02454, LPAR4, MINPP1,
MIR1193, MIR1197, MIR1247, MIR127, MIR134, MIR136, MIR154, MIR299, MIR300, MIR323A, MIR323B, MIR329-1, MIR337, MIR369, MIR370, MIR376A1, MIR376A2, MIR376B, MIR376C, MIR377, MIR379, MIR380, MIR381, MIR382, MIR409,
MIR410, MIR411, MIR412, MIR431, MIR432, MIR433, MIR485, MIR487A, MIR487B, MIR493, MIR494, MIR495, MIR496, MIR539, MIR543, MIR654, MIR655, MIR656, MIR758, MIR770, MIR889, NCOA4, NDUFA13, NKX2-1, NRAS,
NRG1, NTRK1, NTRK3, PAX8, PCM1, PCNX2, PPARG, PPP2R5C, PTCSC3, PTEN, RET, SEC23B, SNAI1, SNAI2, TFG, TPR, TRIM24, TRIM27, TRIM33, VAV3, WARS1, WDR20, ZEB1, ZEB2

Gene list: Papillary Thyroid Carcinoma
